GO term: Lewis a epitope biosynthetic process
Species: Arabidopsis thaliana
Database: Gene Ontology annotations
Description: The chemical reactions and pathways resulting in the formation of a Lewis a epitope, a trisaccharide (Fuc-alpha-(1->4)[Gal-beta-(1->3)]GlcNAc) characteristic of plant protein N-linked oligosaccharides.
Identifier: GO:0010493
Parent terms: is a polysaccharide biosynthetic process; is a carbohydrate derivative biosynthetic process
Aspect: biological process
Evidence codes: IDA direct assay; IMP mutant phenotype

Genes annotated directly (2):
- GALT1 (galactosyltransferase1): acts upstream of or within, IMP PMID:17630273
- FUT13 (fucosyltransferase 13): acts upstream of or within, IDA PMID:17630273
